# oculomotor nerve development

Organism: Macaca mulatta
Source: Gene Ontology annotations
Aspect: biological process
Evidence codes: IEA electronic annotation

The process whose specific outcome is the progression of the oculomotor nerve over time, from its formation to the mature structure. This motor nerve innervates all extraocular muscles except the superior oblique and the lateral rectus muscles. The superior division supplies the levator palpebrae superioris and superior rectus muscles. The inferior division supplies the medial rectus, inferior rectus and inferior oblique muscles. This nerve also innervates the striated muscles of the eyelid. Pupillary constriction and lens movement are mediated by this nerve for near vision. In the orbit the inferior division sends branches that enter the ciliary ganglion where they form functional contacts (synapses) with the ganglion cells. The ganglion cells send nerve fibers into the back of the eye where they travel to ultimately innervate the ciliary muscle and the constrictor pupillae muscle.

Genes annotated directly (1):
- ACKR3 (atypical chemokine receptor 3): involved in, IEA

Further genes annotated to more specific terms (1):
PHOX2A

Identifier: GO:0021557
Synonyms: cranial nerve 3 development; cranial nerve III development
Parent terms: is a cranial nerve development; part of preganglionic parasympathetic fiber development
Child terms with annotated genes: oculomotor nerve morphogenesis (1)
